GOBP_BRANCHING_INVOLVED_IN_BLOOD_VESSEL_MORPHOGENESIS
Homo sapiens, MSigDB 2026.2.Hs, GO biological process

branching involved in blood vessel morphogenesis

Exact source: GO:0001569

Members (22):
- CTNND1 (catenin delta 1)
- MIR16-1 (microRNA 16-1)
- NRARP (NOTCH regulated ankyrin repeat protein)
- NRP1 (neuropilin 1)
- CTNNB1 (catenin beta 1)
- ENG (endoglin)
- GDF2 (growth differentiation factor 2)
- ABL1 (ABL proto-oncogene 1, non-receptor tyrosine kinase)
- EDNRA (endothelin receptor type A)
- NOTCH4 (notch receptor 4)
- MDK (midkine)
- SEMA3E (semaphorin 3E)
- SFRP2 (secreted frizzled related protein 2)
- KDR (kinase insert domain receptor)
- FGF2 (fibroblast growth factor 2)
- COL4A1 (collagen type IV alpha 1 chain)
- SIRT6 (sirtuin 6)
- MIR15B (microRNA 15b)
- VEGFA (vascular endothelial growth factor A)
- SHH (sonic hedgehog signaling molecule)
- TGFBR2 (transforming growth factor beta receptor 2)
- DLL4 (delta like canonical Notch ligand 4)
